Organism: Homo sapiens
Source: Human Protein Atlas

Genes (415):
ABCD1, ABCD2, ABHD15, ACAA2, ACACB, ACADL, ACADS, ACAT1, ACO1, ACO2, ACOT1, ACOT2, ACOT4, ACOX1, ACSL1, ACSM5, ACSS2, ACSS3, ACVR1C, ADAMTS15, ADGRG2, ADH1A, ADH1B, ADIPOQ, ADIPOR2,
ADISSP, ADRA1A, ADRA1B, ADRB1, ADRB3, AGPAT2, AIFM2, AKR1C1, AKR1C2, ALDH1L1, ALDH2, ALDH4A1, ALPK3, ANGPTL8, ANKRD53, ANXA6, AOC2, AOC3, AP1M1, APMAP, APOB, APOL6, AQP7, AQP7B, ARHGDIG,
ASPNAT, ASS1, ATOH8, ATP1A2, ATP5PF, BANK1, BCAP31, BCL7B, BHMT2, BOK, BTBD6, C11orf86, C14orf180, C19orf12, C1QTNF1, C2CD2, C6, CALB2, CAMK1, CAT, CCDC107, CCDC69, CCDC92, CCNYL1, CD248,
CD99L2, CDC42EP2, CDH20, CDKN2B, CDKN2C, CDO1, CEBPA, CES1, CHAC2, CHCHD10, CIDEA, CIDEC, CKB, CLDN2, CLMP, CLTCL1, CNTFR, COL4A1, COL4A2, COL5A3, COX14, COX5A, COX7A1, CPM, CPNE2,
CRAT, CRK, CRLS1, CS, CSPG4, CTIF, CYB5A, CYP26B1, CYP3A5, CYP4B1, DECR1, DEFB132, DGAT1, DGAT2, DHDDS, DLAT, DLD, DOCK11, DOK1, DPH3, DTX1, ECHDC3, ECHS1, EFNB1, EHHADH,
EIF4EBP2, ELMOD3, ELOVL3, EMC3, EPB42, ERN2, ESYT1, ETFA, ETFB, FADS3, FAH, FAM228A, FAM240C, FAM89A, FASN, FBXO27, FFAR4, FGFBP2, FITM2, FNDC4, FOXN4, FURIN, FUT1, FZD4, FZD5,
G0S2, GABRE, GALNT2, GBE1, GCHFR, GFOD1, GHR, GLP2R, GLUD2, GLYAT, GLYCTK, GNG2, GPAM, GPAT3, GPATCH11, GPBAR1, GPC6, GPD1, GPI, GPR153, GPR180, GPT, GPT2, GPX3, GPX4,
GRK3, GUCD1, GYG2, GYS1, GYS2, HADH, HCAR2, HEBP2, HEPACAM, HOGA1, HOXA10, HOXB8, HSD17B1, HSDL2, HSPB6, HSPB7, HYAL2, ID1, IDH1, IMPDH1, INPP5K, IRAK3, IRF8, ITGA7, ITGB1BP1,
ITPK1, ITSN1, KCNA4, KCNB1, KCNIP2, KCNK3, KIF1C, KLB, KLF13, KLF14, KLHDC8B, KLHL31, KRT79, LBHD2, LBP, LDHB, LDHD, LEP, LGALS1, LGALS12, LHCGR, LIPE, LPL, LVRN, MAOA,
MAPK10, MARCHF2, MARK1, MDH1, ME1, MEST, MGAT3, MGST1, MGST3, MLEC, MLXIPL, MMD, MMP15, MMP28, MOGAT1, MRAP, MRAS, MSRB1, MTARC1, MTHFD1, MTURN, MXD4, MYMX, MYO16, MYO1C,
MYZAP, NACC2, NADK, NANOS1, NMB, NNAT, NNT, NPR1, NQO2, NSDHL, NWD2, NXNL1, OXCT1, PALM, PARVA, PC, PCK1, PCK2, PCOLCE2, PDE3B, PDE8B, PECR, PEDS1, PEMT, PEX11A,
PEX19, PFKFB1, PFKFB3, PGA5, PGD, PGM1, PHLDA3, PHLDB1, PHYH, PIK3R3, PJA1, PKDCC, PLAAT3, PLAAT5, PLIN1, PLIN4, PLIN5, PLOD2, PLXNA4, PNPLA2, POLR2E, POLR2L, POR, PPARG, PPP1R16B,
PPP1R1A, PPP2R1B, PRADC1, PRDX6, PRKAR2B, PRKCD, PRR18, PRRT4, PRXL2A, PSMA7, PSMD8, PTEN, PTGER3, PTH1R, PTPRG, PXDN, PYGL, QDPR, QTMAN, RASL10B, RASSF4, RBP4, RDH5, RETSAT, RIDA,
RNF157, RNPEPL1, ROCK2, RPS6KA2, RTN3, RTN4, RXRA, S100B, SAA1, SAA2, SAR1A, SCD, SEPTIN11, SGCG, SH3KBP1, SHMT1, SIK2, SIX1, SLC15A5, SLC16A7, SLC19A3, SLC1A3, SLC22A12, SLC25A1, SLC25A16,
SLC25A18, SLC25A20, SLC25A51, SLC29A4, SLC2A4, SLC35C1, SLC7A10, SLC7A6, SMIM3, SNAI1, SNN, SNTA1, SNX10, SORBS1, SORT1, SPATA9, SPON1, SPRY4, SPX, SSC4D, ST6GALNAC6, STAT5A, STBD1, STK39, SYNE3,
TALDO1, TBC1D16, TENM3, TESK1, THRSP, TIMP4, TKT, TLCD2, TLN2, TM7SF2, TMEM120A, TMEM132C, TMEM170B, TMEM37, TNFAIP8, TNIP1, TNS2, TOB2, TRARG1, TREH, TRHDE, TSKU, TSPAN14, TSPAN3, TST,
TUBB2A, TUBB4B, TUBB6, TYRO3, UGP2, VEGFB, VKORC1L1, VTI1B, WASF3, YWHAG, ZBED3, ZDHHC18, ZNF275, ZP1, ZSWIM2

Gene class: Breast - Adipocytes (Breast) (cell type enriched in tissue)
